Organism: Mus musculus
Source: miEAA, miRPathDB GO Biological process mature

microRNAs (19):
- mmu-miR-1224-5p
- mmu-miR-1960
- mmu-miR-1968-5p
- mmu-miR-291a-5p
- mmu-miR-291b-5p
- mmu-miR-3058-5p
- mmu-miR-3074-1-3p
- mmu-miR-3077-3p
- mmu-miR-328-3p
- mmu-miR-331-3p
- mmu-miR-335-5p
- mmu-miR-3475-3p
- mmu-miR-378a-3p
- mmu-miR-409-3p
- mmu-miR-486a-5p
- mmu-miR-486b-5p
- mmu-miR-493-3p
- mmu-miR-5133
- mmu-miR-673-3p

microRNA set: positive regulation of adaptive immune response
